Set: Lung-respiratory mucous cell
Species: Homo sapiens
Database: Harmonizome dataset Tabula Sapiens Gene-Cell Associations
Description: respiratory mucous cell from lung associated with UBERON_0004785 (Tabula Sapiens)
Set type: cell type
Association: gene-cell type associations by differential expression of gene across cell types
Measurement: gene expression by RNA-seq

Genes (100):
- SCGB3A1 (secretoglobin family 3A member 1)
- BPIFB1 (BPI fold containing family B member 1)
- SCGB1A1 (secretoglobin family 1A member 1)
- SLC5A5 (solute carrier family 5 member 5)
- BPIFA1 (BPI fold containing family A member 1)
- MUC5B (mucin 5B, oligomeric mucus/gel-forming)
- VSTM2L (V-set and transmembrane domain containing 2 like)
- LCN2 (lipocalin 2)
- FAM181A (family with sequence similarity 181 member A)
- CP (ceruloplasmin)
- PRPS2 (phosphoribosyl pyrophosphate synthetase 2)
- TPM1 (tropomyosin 1)
- ABCA3 (ATP binding cassette subfamily A member 3)
- NREP (neuronal regeneration related protein)
- ZG16B (zymogen granule protein 16B)
- FITM1 (fat storage inducing transmembrane protein 1)
- CACNA2D2 (calcium voltage-gated channel auxiliary subunit alpha2delta 2)
- EHHADH (enoyl-CoA hydratase and 3-hydroxyacyl CoA dehydrogenase)
- KHK (ketohexokinase)
- CSTB (cystatin B)
- GATM (glycine amidinotransferase)
- MUC1 (mucin 1, cell surface associated)
- ROM1 (retinal outer segment membrane protein 1)
- POPDC1 (popeye domain cAMP effector 1)
- BAMBI (BMP and activin membrane bound inhibitor)
- MMP15 (matrix metallopeptidase 15)
- NEBL (nebulette)
- SLC25A4 (solute carrier family 25 member 4)
- SFTPB (surfactant protein B)
- CNFN (cornifelin)
- OBSCN (obscurin, cytoskeletal calmodulin and titin-interacting RhoGEF)
- LAPTM4B (lysosomal protein transmembrane 4 beta)
- GNMT (glycine N-methyltransferase)
- COL11A2 (collagen type XI alpha 2 chain)
- AK4 (adenylate kinase 4)
- CYB5A (cytochrome b5 type A)
- ACP5 (acid phosphatase 5, tartrate resistant)
- MACROD2 (mono-ADP ribosylhydrolase 2)
- EMC10 (ER membrane protein complex subunit 10)
- EGR4 (early growth response 4)
- CRYAB (crystallin alpha B)
- GSTM3 (glutathione S-transferase mu 3)
- DOK4 (docking protein 4)
- SLPI (secretory leukocyte peptidase inhibitor)
- S100P (S100 calcium binding protein P)
- PFKP (phosphofructokinase, platelet)
- AKR1B1 (aldo-keto reductase family 1 member B)
- LTF (lactotransferrin)
- TMEM130 (transmembrane protein 130)
- NAV1 (neuron navigator 1)
- LPCAT1 (lysophosphatidylcholine acyltransferase 1)
- CLIC3 (CLIC family member 3)
- PDZK1IP1 (PDZK1 interacting protein 1)
- SPINK5 (serine peptidase inhibitor Kazal type 5)
- FILIP1 (filamin A interacting protein 1)
- SLC4A4 (solute carrier family 4 member 4)
- CMBL (carboxymethylenebutenolidase homolog)
- PEG10 (paternally expressed 10)
- PKP2 (plakophilin 2)
- FADS2 (fatty acid desaturase 2)
- CRYL1 (crystallin lambda 1)
- SLC22A31 (solute carrier family 22 member 31)
- GCHFR (GTP cyclohydrolase I feedback regulator)
- SLC16A4 (solute carrier family 16 member 4)
- ISYNA1 (inositol-3-phosphate synthase 1)
- MSMB (microseminoprotein beta)
- PPP1R12B (protein phosphatase 1 regulatory subunit 12B)
- NKX3-1 (NK3 homeobox 1)
- SERPINA3 (serpin family A member 3)
- WNT5B (Wnt family member 5B)
- C1QTNF4 (C1q and TNF related 4)
- FDX1 (ferredoxin 1)
- AGR2 (anterior gradient 2, protein disulphide isomerase family member)
- RNF152 (ring finger protein 152)
- CSF3 (colony stimulating factor 3)
- WFDC2 (WAP four-disulfide core domain 2)
- DUOX1 (dual oxidase 1)
- C5 (complement C5)
- CXCL1 (C-X-C motif chemokine ligand 1)
- RBM20 (RNA binding motif protein 20)
- SOX12 (SRY-box transcription factor 12)
- FASN (fatty acid synthase)
- MDH1 (malate dehydrogenase 1)
- PRICKLE1 (prickle planar cell polarity protein 1)
- PSAT1 (phosphoserine aminotransferase 1)
- PRSS27 (serine protease 27)
- KRT4 (keratin 4)
- SC5D (sterol-C5-desaturase)
- SLC16A9 (solute carrier family 16 member 9)
- APOB (apolipoprotein B)
- RAMP1 (receptor activity modifying protein 1)
- COL1A1 (collagen type I alpha 1 chain)
- CRYM (crystallin mu)
- PLIN1 (perilipin 1)
- MB (myoglobin)
- DHCR24 (24-dehydrocholesterol reductase)
- PCDH7 (protocadherin 7)
- TGM1 (transglutaminase 1)
- PDLIM5 (PDZ and LIM domain 5)
- NAT14 (N-acetyltransferase 14 (putative))
